Gene set: regulation of vasoconstriction
Species: Homo sapiens
Database: Harmonizome dataset GO Biological Process Annotations 2015
Description: Any process that modulates the frequency, rate or extent of reductions in the diameter of blood vessels. (Gene Ontology, GO_0019229)
Link: http://amigo.geneontology.org/amigo/term/GO:0019229
Set type: biological process

Genes (54):
ACE ACE2 ADM ADRA1A ADRA1B ADRA2A ADRA2B ADRA2C AGT AGTR1 AKT1 ASIC2 ATP1A2 AVP AVPR1A AVPR1B AVPR2 BDKRB2 BMPR2 CACNA1C CAV1 CD38 CHRM3 CYSLTR1 DBH
ECE1 EDN1 EDN2 EDN3 EGFR F2R FGA FGB FGG GJA1 GJA5 HRH1 HRH2 HTR2A ICAM1 KCNA5 KCNMB2 KCNMB4 LEP MAP2K1 OXTR P2RX1 PER2 PTGS2 SNTA1
TACR1 TBXA2R TBXAS1 UTS2R
